Oligodendrocyte precursor cell, Entorhinal cortex
Homo sapiens, CellMarker 2.0

Cell Ontology: CL:0002453
Papers: Molecular characterization of selectively vulnerable neurons in Alzheimer's disease. Nature neuroscience 2021 (PMID 33432193)
Tissue: Entorhinal cortex
Condition: normal

Marker genes (1):
- FDGFRA: experiment (PMID 33432193)
